Organism: Homo sapiens
Source: GenCC gene-disease validity submissions

Genes (1):
- SLC35A2 (solute carrier family 35 member A2): strong (x-linked, Ambry Genetics); definitive (x-linked, Illumina) PMID:11319223 PMID:24115232; strong (x-linked, Labcorp Genetics (formerly Invitae)) PMID:23561849 PMID:24115232; supportive (unknown, Orphanet) PMID:23561849; 2 more

Disease: SLC35A2-congenital disorder of glycosylation
Identifier: MONDO:0010478
